# phosphatidylinositol-34-bisphosphate 5-kinase activity

Organism: Homo sapiens
Source: miEAA, miRPathDB GO Molecular function mature

microRNAs (4):
- hsa-miR-7-5p
- hsa-miR-101-3p
- hsa-miR-125b-5p
- hsa-miR-10b-5p
